# ciliary pocket membrane

Organism: Canis lupus familiaris
Source: Gene Ontology annotations
Aspect: cellular component
Evidence codes: IEA electronic annotation

That part of the plasma membrane found in the ciliary pocket (also called flagellar pocket).

Genes annotated directly (3):
- EHD3 (EH domain containing 3): located in, IEA
- SNAP29 (synaptosome associated protein 29): located in, IEA
- EHD1 (EH domain containing 1): located in, IEA

Identifier: GO:0020018
Synonyms: cilial pocket membrane; cilium pocket membrane; flagellar pocket membrane
Parent terms: is a ciliary membrane; part of ciliary pocket
